Organism: Homo sapiens
Source: Harmonizome dataset DisGeNET Gene-Disease Associations
Set type: disease
Association: gene-disease associations curated from genetic association studies
Measurement: genetic association by data aggregation from genome-wide association and other genetic association studies

Genes (12):
- CDH6 (cadherin 6)
- CTCFL (CCCTC-binding factor like)
- EGFR (epidermal growth factor receptor)
- ELAPOR1 (endosome-lysosome associated apoptosis and autophagy regulator 1)
- ERBB2 (erb-b2 receptor tyrosine kinase 2)
- HMGA1 (high mobility group AT-hook 1)
- MMP2 (matrix metallopeptidase 2)
- MUC16 (mucin 16, cell surface associated)
- MYC (MYC proto-oncogene, bHLH transcription factor)
- MYCN (MYCN proto-oncogene, bHLH transcription factor)
- S100A4 (S100 calcium binding protein A4)
- TP53 (tumor protein p53)

Set: Malignant Mixed Mesodermal (Mullerian) Tumor
Link: https://www.disgenet.org/browser/0/1/0/C1334603
